Structure: embryonic/larval middle midgut
Species: Drosophila melanogaster
Database: Alliance of Genome Resources curated wild-type expression
Description: Central part of the embryonic/larval midgut. This region is acidic (Filshie et al., 1971; Shanbhag and Tripathi, 2009). The epithelium of the anterior part consists of alternating copper cells and interstitial cells (Poulson and Bowen, 1952; Filshie et al., 1971; Shanbhag and Tripathi, 2009). Immediately posterior to this is a region of large flat cells (Poulson and Waterhouse, 1960). Posterior to this, the most posterior part of the middle midgut consists of iron accumulating cells (Poulson and Bowen, 1952).
Identifier: FBbt:00001884
Synonyms: larval middle midgut; mid embryonic/larval midgut
Parent terms: is a middle midgut; part of embryonic/larval midgut
Child terms with annotated genes: embryonic/larval copper cell (19); embryonic/larval midgut interstitial cell (59); larval iron accumulating cell (7); embryonic/larval midgut large flat cell (7)

Genes expressed here (9):
- Rala (Ras-like protein A): (wandering third instar larval stage, in situ reporter) PMID:21350007
- Dh31 (Diuretic hormone 31): (third instar larval stage, immunohistochemistry) PMID:19319573
- Myo61F (Myosin 61F): (late embryonic stage, immunohistochemistry) PMID:7589814
- pHCl-2 (pH-sensitive chloride channel 2): (third instar larval stage, in situ reporter) PMID:27172217
- Adh (Alcohol dehydrogenase): (larval stage, RNA in situ) PMID:2501128
- mesh (mesh): (third instar larval stage, immunohistochemistry) PMID:22854041
- Ns3 (Nucleostemin 3): (second instar larval stage, immunohistochemistry) PMID:23436180
- CtsL1 (Cathepsin L1): (embryonic stage 16, RNA in situ) PMID:7851441
- dve (defective proventriculus): (embryonic stage 16, immunohistochemistry) PMID:9732270; (embryonic stage 14, immunohistochemistry) PMID:9732270; 3 more

Further genes annotated to more specific terms (72):
- ry (rosy)
- CG11367 (uncharacterized protein)
- alpha-Spec (alpha Spectrin)
- Usp12-46 (Ubiquitin-specific protease 12/46)
- path (pathetic)
- MtnE (Metallothionein E)
- Orc5 (Origin recognition complex subunit 5)
- CG11164 (uncharacterized protein)
- MtnD (Metallothionein D)
- blo (bloated)
- E2f1 (E2F transcription factor 1)
- RnrS (Ribonucleoside diphosphate reductase small subunit)
- CG31098 (uncharacterized protein)
- NPF (neuropeptide F)
- comm (commissureless)
- Bcs1 (Bcs1 chaperone)
- ATP7 (ATP7)
- Noa36 (Noa36)
- lab (labial)
- LeuRS-m (Leucyl-tRNA synthetase, mitochondrial)
- Myd88 (Myd88)
- out (outsiders)
- CG42673 (uncharacterized protein)
- CG11811 (uncharacterized protein)
- Apc2 (Adenomatous polyposis coli 2)
- Spt-I (Serine palmitoyltransferase subunit I)
- AhcyL1 (Adenosylhomocysteinase like 1)
- laza (lazaro)
- CG10300 (uncharacterized protein)
- CG1273 (uncharacterized protein)
- Tre1 (Trapped in endoderm 1)
- sgl (sugarless)
- for (foraging)
- sn (singed)
- SREBP (Sterol regulatory element binding protein)
- kst (karst)
- DopEcR (Dopamine/Ecdysteroid receptor)
- CG15695 (uncharacterized protein)
- mRpL24 (mitochondrial ribosomal protein L24)
- drl (derailed)
- CG10479 (uncharacterized protein)
- PCNA (Proliferating cell nuclear antigen)
- bw (brown)
- Orct (Organic cation transporter)
- br (broad)
- 5-HT7 (5-hydroxytryptamine (serotonin) receptor 7)
- trx (trithorax)
- fng (fringe)
- COX5B (Cytochrome c oxidase subunit 5B)
- Mip (Myoinhibiting peptide precursor)
- Cyt-c-p (Cytochrome c proximal)
- E(spl)m2-BFM (Enhancer of split m2, Bearded family member)
- TyrRII (Tyramine receptor II)
- Acat2 (Acetyl-CoA acetyltransferase 2)
- Fer2LCH (Ferritin 2 light chain homologue)
- Kaz (Katazuke)
- Tsp42Ed (Tetraspanin 42Ed)
- CG8562 (uncharacterized protein)
- Bx (Beadex)
- Lis-1 (Lissencephaly-1)
- Rbf (Retinoblastoma-family protein)
- Fer1HCH (Ferritin 1 heavy chain homologue)
- MESR3 (Misexpression suppressor of ras 3)
- Vav (Vav guanine nucleotide exchange factor)
- Sply (Sphingosine-1-phosphate lyase)
- cora (coracle)
- noc (no ocelli)
- Ae2 (Anion exchanger 2)
- Orp8 (Oxysterol-binding protein-related protein 8)
- kay (kayak)
- Ugt37D1 (UDP-glycosyltransferase family 37 member D1)
- Sulf1 (Sulfated)
